Phenotype: resistance to chemicals: decreased (2-deoxy-D-glucose)
Species: Candida albicans SC5314
Database: Candida Genome Database phenotype annotations
Parent terms: is a resistance to chemicals: decreased

Genes whose perturbation gives this phenotype (1):
- RGT1 (Rgt1p): null, homozygous diploid, classical genetics PMID:17605131
